Organism: Escherichia coli K-12
Source: Gene Ontology annotations
Aspect: molecular function
Evidence codes: IBA biological aspect of ancestor; IDA direct assay; IEA electronic annotation

Genes annotated directly (1):
- bioB: enables, IDA PMID:17014080; IEA; IBA

GO term: biotin synthase activity
Catalysis of the reaction: (4R,5S)-dethiobiotin + [sulfur carrier]-SH + 2 reduced [2Fe-2S]-[ferredoxin] + 2 S-adenosyl-L-methionine = [sulfur carrier]-H + biotin + 2 5'-deoxyadenosine + 2 L-methionine + 2 oxidized [2Fe-2S]-[ferredoxin].
Identifier: GO:0004076
Parent terms: is a sulfurtransferase activity
